Organism: Mus musculus
Source: MSigDB 2026.2.Mm, GO biological process

Members (85):
- Vmn1r234 (vomeronasal 1 receptor 234)
- Vmn1r201 (vomeronasal 1 receptor 201)
- Vmn1r236 (vomeronasal 1 receptor 236)
- Vmn1r73 (vomeronasal 1 receptor 73)
- Vmn1r84 (vomeronasal 1 receptor 84)
- Vmn1r197 (vomeronasal 1 receptor 197)
- Vmn1r18 (vomeronasal 1 receptor 18)
- Vmn1r196 (vomeronasal 1 receptor 196)
- Vmn1r32 (vomeronasal 1 receptor 32)
- Vmn1r21 (vomeronasal 1 receptor 21)
- Vmn1r19 (vomeronasal 1 receptor 19)
- Vmn1r214 (vomeronasal 1 receptor 214)
- Vmn1r35 (vomeronasal 1 receptor 35)
- Vmn1r188 (vomeronasal 1 receptor 188)
- Vmn1r38 (vomeronasal 1 receptor 38)
- Vmn1r185 (vomeronasal 1 receptor 185)
- Vmn1r205 (vomeronasal 1 receptor 205)
- Vmn1r27 (vomeronasal 1 receptor 27)
- Vmn1r7 (vomeronasal 1 receptor 7)
- Vmn1r16 (vomeronasal 1 receptor 16)
- Vmn1r235 (vomeronasal 1 receptor 235)
- Vmn1r81 (vomeronasal 1 receptor 81)
- Vmn1r211 (vomeronasal 1 receptor 211)
- Vmn1r198 (vomeronasal 1 receptor 198)
- Vmn1r212 (vomeronasal 1 receptor 212)
- Vmn1r9 (vomeronasal 1 receptor 9)
- Vmn1r199 (vomeronasal 1 receptor 199)
- Vmn1r78 (vomeronasal 1 receptor 78)
- Vmn1r66 (vomeronasal 1 receptor 66)
- Vmn1r219 (vomeronasal 1 receptor 219)
- Vmn1r67 (vomeronasal 1 receptor 67)
- Vmn1r233 (vomeronasal 1 receptor 233)
- Vmn1r226 (vomeronasal 1 receptor 226)
- Vmn1r215 (vomeronasal 1 receptor 215)
- Vmn1r83 (vomeronasal 1 receptor 83)
- Vmn1r213 (vomeronasal 1 receptor 213)
- Vmn1r30 (vomeronasal 1 receptor 30)
- Vmn1r4 (vomeronasal 1 receptor 4)
- Vmn1r80 (vomeronasal 1 receptor 80)
- Vmn1r222 (vomeronasal 1 receptor 222)
- Vmn1r24 (vomeronasal 1 receptor 24)
- Vmn1r87 (vomeronasal 1 receptor 87)
- Vmn1r26 (vomeronasal 1 receptor 26)
- Vmn1r33 (vomeronasal 1 receptor 33)
- Vmn1r228 (vomeronasal 1 receptor 228)
- Vmn1r74 (vomeronasal 1 receptor 74)
- Vmn1r75 (vomeronasal 1 receptor 75)
- Vmn1r76 (vomeronasal 1 receptor 76)
- Vmn1r37 (vomeronasal 1 receptor 37)
- Vmn1r189 (vomeronasal 1 receptor 189)
- Vmn1r17 (vomeronasal 1 receptor 17)
- Vmn1r237 (vomeronasal 1 receptor 237)
- Vmn1r8 (vomeronasal 1 receptor 8)
- Vmn1r217 (vomeronasal 1 receptor 217)
- Vmn1r191 (vomeronasal 1 receptor 191)
- Vmn1r200 (vomeronasal 1 receptor 200)
- Vmn1r6 (vomeronasal 1 receptor 6)
- Vmn1r5 (vomeronasal 1 receptor 5)
- Vmn1r70 (vomeronasal 1 receptor 70)
- Vmn1r220 (vomeronasal 1 receptor 220)
- Vmn1r203 (vomeronasal 1 receptor 203)
- Vmn1r229 (vomeronasal 1 receptor 229)
- Vmn1r210 (vomeronasal 1 receptor 210)
- Vmn1r208 (vomeronasal 1 receptor 208)
- Vmn1r192 (vomeronasal 1 receptor 192)
- Vmn1r28 (vomeronasal 1 receptor 28)
- Trpc2 (transient receptor potential cation channel, subfamily C, member 2)
- Vmn1r193 (vomeronasal 1 receptor 193)
- Vmn1r202 (vomeronasal 1 receptor 202)
- Tmem145 (transmembrane protein 145)
- Vmn1r22 (vomeronasal 1 receptor 22)
- Vmn1r82 (vomeronasal 1 receptor 82)
- Vmn1r225 (vomeronasal 1 receptor 225)
- Vmn1r230 (vomeronasal 1 receptor 230)
- Vmn1r195 (vomeronasal 1 receptor 195)
- Gng8 (guanine nucleotide binding protein (G protein), gamma 8)
- Vmn1r218 (vomeronasal 1 receptor 218)
- Vmn1r23 (vomeronasal 1 receptor 23)
- Vmn1r232 (vomeronasal 1 receptor 232)
- Vmn1r89 (vomeronasal 1 receptor 89)
- Vmn1r227 (vomeronasal 1 receptor 227)
- Vmn1r206 (vomeronasal 1 receptor 206)
- Gpr180 (G protein-coupled receptor 180)
- Vmn1r36 (vomeronasal 1 receptor 36)
- Vmn1r231 (vomeronasal 1 receptor 231)

Set: GOBP_RESPONSE_TO_PHEROMONE
response to pheromone
Exact source: GO:0019236
